Compound: TACRINE
Species: Homo sapiens
Database: Probes & Drugs

Targets (76):
- CYP2C19 (cytochrome P450 family 2 subfamily C member 19): biochemical pActivity 4.8
- CHRNA3 (cholinergic receptor nicotinic alpha 3 subunit): cellular pActivity 4.71
- CACNA1D (calcium voltage-gated channel subunit alpha1 D): biochemical pActivity 4.77
- CACNA1B (calcium voltage-gated channel subunit alpha1 B): biochemical pActivity 4.77
- SLC6A4 (solute carrier family 6 member 4): biochemical pActivity 4.92
- CYP1A2 (cytochrome P450 family 1 subfamily A member 2): biochemical pActivity 5.9; cellular pActivity 5.82
- HSD17B10 (hydroxysteroid 17-beta dehydrogenase 10): biochemical pActivity 4.6
- CACNG8 (calcium voltage-gated channel auxiliary subunit gamma 8): biochemical pActivity 4.77
- AMPC: biochemical pActivity 5.2
- MAPK1 (mitogen-activated protein kinase 1): biochemical pActivity 5.9
- SLC22A2 (solute carrier family 22 member 2): cellular pActivity 6.17
- ACHE (acetylcholinesterase (Yt blood group)): inhibitor; biochemical pActivity 7.5; cellular pActivity 6.66
- SLC6A3 (solute carrier family 6 member 3): biochemical pActivity 4.76
- CYP3A4 (cytochrome P450 family 3 subfamily A member 4): biochemical pActivity 4.8; cellular pActivity 4.01
- CACNG5 (calcium voltage-gated channel auxiliary subunit gamma 5): biochemical pActivity 4.77
- CHRNE (cholinergic receptor nicotinic epsilon subunit): biochemical pActivity 7.09
- CHRM4 (cholinergic receptor muscarinic 4): biochemical pActivity 5.18
- MAOB (monoamine oxidase B): biochemical pActivity 6.92
- CACNG7 (calcium voltage-gated channel auxiliary subunit gamma 7): biochemical pActivity 4.77
- CHRM5 (cholinergic receptor muscarinic 5): biochemical pActivity 5.18
- SLC6A2 (solute carrier family 6 member 2): biochemical pActivity 5.03
- CHAT (choline O-acetyltransferase): biochemical pActivity 9.82
- ADRA2A (adrenoceptor alpha 2A): biochemical pActivity 4.78
- GRIN2B (glutamate ionotropic receptor NMDA type subunit 2B): cellular pActivity 4.36
- THRB (thyroid hormone receptor beta): biochemical pActivity 6.4
- CACNA1F (calcium voltage-gated channel subunit alpha1 F): biochemical pActivity 4.77
- CACNA2D1 (calcium voltage-gated channel auxiliary subunit alpha2delta 1): biochemical pActivity 4.77
- CACNA1A (calcium voltage-gated channel subunit alpha1 A): biochemical pActivity 4.77
- CACNA2D3 (calcium voltage-gated channel auxiliary subunit alpha2delta 3): biochemical pActivity 4.77
- MAOA (monoamine oxidase A): biochemical pActivity 5.86
- CYP2D6 (cytochrome P450 family 2 subfamily D member 6 (gene/pseudogene)): biochemical pActivity 4.9; cellular pActivity 6.52
- CACNA1I (calcium voltage-gated channel subunit alpha1 I): biochemical pActivity 4.77
- ADORA3 (adenosine A3 receptor): biochemical pActivity 4.8
- CHRM3 (cholinergic receptor muscarinic 3): biochemical pActivity 5.18
- CACNG2 (calcium voltage-gated channel auxiliary subunit gamma 2): biochemical pActivity 4.77
- SLC47A1 (solute carrier family 47 member 1): cellular pActivity 5.96
- CACNG3 (calcium voltage-gated channel auxiliary subunit gamma 3): biochemical pActivity 4.77
- TSHR (thyroid stimulating hormone receptor): biochemical pActivity 4.6
- CACNA1S (calcium voltage-gated channel subunit alpha1 S): biochemical pActivity 4.77
- FABP6 (fatty acid binding protein 6): cellular pActivity 3.7
- BCHE (butyrylcholinesterase): inhibitor; biochemical pActivity 7.2
- FABP1 (fatty acid binding protein 1): cellular pActivity 3.05
- FTO (FTO alpha-ketoglutarate dependent dioxygenase): biochemical pActivity 5.77
- CACNG6 (calcium voltage-gated channel auxiliary subunit gamma 6): biochemical pActivity 4.77
- CACNA1G (calcium voltage-gated channel subunit alpha1 G): biochemical pActivity 4.77
- CHRM1 (cholinergic receptor muscarinic 1): allosteric modulator; biochemical pActivity 5.35; cellular pActivity 4.89
- APP (amyloid beta precursor protein): biochemical pActivity 7.91
- CACNA2D2 (calcium voltage-gated channel auxiliary subunit alpha2delta 2): biochemical pActivity 4.77
- ALOX15 (arachidonate 15-lipoxygenase): biochemical pActivity 4.9
- ABCC4 (ATP binding cassette subfamily C member 4 (PEL blood group)): cellular pActivity 4.62
- CACNG4 (calcium voltage-gated channel auxiliary subunit gamma 4): biochemical pActivity 4.77
- CHRNB4 (cholinergic receptor nicotinic beta 4 subunit): cellular pActivity 4.71
- ADRA1A (adrenoceptor alpha 1A): biochemical pActivity 5.76
- CHRNA6 (cholinergic receptor nicotinic alpha 6 subunit): cellular pActivity 4.71
- CACNB3 (calcium voltage-gated channel auxiliary subunit beta 3): biochemical pActivity 4.77
- CACNB2 (calcium voltage-gated channel auxiliary subunit beta 2): biochemical pActivity 4.77
- CACNA1E (calcium voltage-gated channel subunit alpha1 E): biochemical pActivity 4.77
- GRIN1 (glutamate ionotropic receptor NMDA type subunit 1): cellular pActivity 5.04
- RORC (RAR related orphan receptor C): biochemical pActivity 4.55
- LEF: biochemical pActivity 4.5
- CACNG1 (calcium voltage-gated channel auxiliary subunit gamma 1): biochemical pActivity 4.77
- KDM4E (lysine demethylase 4E): biochemical pActivity 4.8
- HNMT (histamine N-methyltransferase): biochemical pActivity 6.96
- CACNB4 (calcium voltage-gated channel auxiliary subunit beta 4): biochemical pActivity 4.77
- CACNA1H (calcium voltage-gated channel subunit alpha1 H): biochemical pActivity 4.77
- CACNA1C (calcium voltage-gated channel subunit alpha1 C): biochemical pActivity 4.77
- SLC22A1 (solute carrier family 22 member 1): cellular pActivity 4.37
- CACNB1 (calcium voltage-gated channel auxiliary subunit beta 1): biochemical pActivity 4.77
- NFKB1 (nuclear factor kappa B subunit 1): biochemical pActivity 4.55
- OPRM1 (opioid receptor mu 1): biochemical pActivity 4.59
- CACNA2D4 (calcium voltage-gated channel auxiliary subunit alpha2delta 4): biochemical pActivity 4.77
- KCNH2 (potassium voltage-gated channel subfamily H member 2): biochemical pActivity 4.82; cellular pActivity 4.84
- GRIN2A (glutamate ionotropic receptor NMDA type subunit 2A): cellular pActivity 5.04
- CHRM2 (cholinergic receptor muscarinic 2): allosteric modulator; biochemical pActivity 5.22
- ALDH1A1 (aldehyde dehydrogenase 1 family member A1): biochemical pActivity 4.62
- LMNA (lamin A/C): biochemical pActivity 4.85
